Organism: Homo sapiens
Source: singleCellBase
Tissue: Esophagus

Markers, PMID 31892341 (2):
- KRT7 (keratin 7)
- KRT23 (keratin 23)

Cell type: Gland ducts, Esophagus
Papers: scRNA-seq assessment of the Human lung, spleen, and esophagus tissue stability after cold preservation
